Structure: phallic urethra of female
Species: Mus musculus
Database: Alliance of Genome Resources curated wild-type expression
Description: The phallic urethra of female (PHUR) (syn: external urethra of female) (TS:21-TS:24) is part of the genital tubercle of female and part of the urethra of female. Comprised of epithelium and anatomically located within the genital tubercle of female. From TS:25, as the genital tubercle becomes the penis and clitoris, the phallic urethra becomes the penile or clitoral urethra in male and females respectively. The phallic urethra is anatomically located within the genital tubercle and is surrounded by the tissue of the genital tubercle, therefore only the epithelial components are necessary parts of phallic urethra.
Identifier: EMAPA:36433
Parent terms: is a phallic urethra; part of genital tubercle of female; part of urethra of female
Child terms with annotated genes: epithelium of phallic urethra of female (79)
Aspect: anatomical structure

Genes expressed here (14):
- Elf3 (E74-like factor 3): (TS23, RNA in situ)
- Scel (sciellin): (TS23, RNA in situ)
- Tbx5 (T-box 5): (TS23, RNA in situ)
- Myl9 (myosin, light polypeptide 9, regulatory): (TS23, RNA in situ)
- Tcf7 (transcription factor 7, T cell specific): (TS23, RNA in situ)
- Tjp2 (tight junction protein 2): (TS23, RNA in situ)
- Gata3 (GATA binding protein 3): (TS23, RNA in situ)
- Kcnk1 (potassium channel, subfamily K, member 1): (TS23, RNA in situ)
- Nfib (nuclear factor I/B): (TS23, RNA in situ)
- Nr3c1 (nuclear receptor subfamily 3, group C, member 1): (TS23, RNA in situ)
- Atp1b1 (ATPase, Na+/K+ transporting, beta 1 polypeptide): (TS23, RNA in situ)
- Meis1 (Meis homeobox 1): (TS23, RNA in situ)
- Isl1 (ISL1 transcription factor, LIM/homeodomain): (TS23, RNA in situ)
- Anxa8 (annexin A8): (TS23, RNA in situ)

Further genes annotated to more specific terms (68):
- 2310076G05Rik (RIKEN cDNA 2310076G05 gene)
- 4933438K21Rik (RIKEN cDNA 4933438K21 gene)
- 5230400M03Rik (RIKEN cDNA 5230400M03 gene)
- Acp3 (acid phosphatase 3)
- Ano9 (anoctamin 9)
- Apcdd1 (adenomatosis polyposis coli down-regulated 1)
- Ar (androgen receptor)
- Bnipl (BCL2/adenovirus E1B 19kD interacting protein like)
- C130075A20Rik
- Clca1 (chloride channel accessory 1)
- Cldn3 (claudin 3)
- Cldn6 (claudin 6)
- Cldn7 (claudin 7)
- Cmklr2 (chemerin chemokine-like receptor 2)
- Col17a1 (collagen, type XVII, alpha 1)
- Col19a1 (collagen, type XIX, alpha 1)
- Cpm (carboxypeptidase M)
- Crygc (crystallin, gamma C)
- Cxcl14 (C-X-C motif chemokine ligand 14)
- Cyp3a11 (cytochrome P450, family 3, subfamily a, polypeptide 11)
- Cyp3a41a (cytochrome P450, family 3, subfamily a, polypeptide 41A)
- Dbndd2 (dysbindin domain containing 2)
- Dlx1 (distal-less homeobox 1)
- Dlx6os3 (distal-less homeobox 6, opposite strand 3)
- Dmd (dystrophin, muscular dystrophy)
- Dsc3 (desmocollin 3)
- Dsg2 (desmoglein 2)
- Entpd3 (ectonucleoside triphosphate diphosphohydrolase 3)
- Esr1 (estrogen receptor 1 (alpha))
- Fbxw2 (F-box and WD-40 domain protein 2)
- Foxa1 (forkhead box A1)
- Foxa2 (forkhead box A2)
- Gja1 (gap junction protein, alpha 1)
- Grid2 (glutamate receptor, ionotropic, delta 2)
- Gstt3 (glutathione S-transferase, theta 3)
- Gucy1a1 (guanylate cyclase 1, soluble, alpha 1)
- Hoxb13 (homeobox B13)
- Igfbp2 (insulin-like growth factor binding protein 2)
- Il17re (interleukin 17 receptor E)
- Irs4 (insulin receptor substrate 4)
- Kcnab1 (potassium voltage-gated channel, shaker-related subfamily, beta member 1)
- Krt15 (keratin 15)
- Krt19 (keratin 19)
- Krt6a (keratin 6A)
- Krt8 (keratin 8)
- Lef1 (lymphoid enhancer binding factor 1)
- Lhfpl3 (lipoma HMGIC fusion partner-like 3)
- Lnx1 (ligand of numb-protein X 1)
- Mal2 (mal, T cell differentiation protein 2)
- Mki67 (antigen identified by monoclonal antibody Ki 67)
- Msx2 (msh homeobox 2)
- Pgr (progesterone receptor)
- Prr5l (proline rich 5 like)
- Ptgfr (prostaglandin F receptor)
- Ripk4 (receptor-interacting serine-threonine kinase 4)
- S100a6 (S100 calcium binding protein A6 (calcyclin))
- Slc14a1 (solute carrier family 14 (urea transporter), member 1)
- Smoc2 (SPARC related modular calcium binding 2)
- Sostdc1 (sclerostin domain containing 1)
- Sox2 (SRY (sex determining region Y)-box 2)
- Sox7 (SRY (sex determining region Y)-box 7)
- Tbc1d8 (TBC1 domain family, member 8)
- Tfap2c (transcription factor AP-2, gamma)
- Tle4 (transducin-like enhancer of split 4)
- Tspan12 (tetraspanin 12)
- Ttr (transthyretin)
- Wnt5a (WNT family member 5A)
- Wnt7a (WNT family member 7A)
